pinealocyte
Homo sapiens, Harmonizome dataset TISSUES Text-mining Tissue Protein Expression Evidence Scores

The parenchymatous epithelioid cell of the pineal gland that has prominent nucleoli and long processes ending in bulbous expansions. (BRENDA Tissue and Enzyme Source Ontology, BTO_0001068)

Set type: tissue
Association: protein-tissue associations from automated text-mining of biomedical literature
Measurement: association by text-mining

Genes (229):
AANAT, ASMT, SAG, PTH, GAST, CRX, TFF2, SYP, BHLHA15, VIP, PGC, CCK, CASR, CREM, CHGA, TPH1, RHO, ENO2, CBLIF, PCDHA7, ADCYAP1, RBP3, CREB1, CALCA, MUC6,
GUCY2D, DNAH8, SST, RAB3D, CCKAR, NPY, CCKBR, TH, PTK7, CALM3, CALM2, CALM1, ATP4A, SLC9A4, HDC, SORBS2, ANAPC16, NPS, RHOD, CHIA, NDUFA8, AGAP2, PDC, KCNJ15, CTSE,
IMPG2, ATP12A, SV2B, GUCY2C, RUNX3, NPR1, BMAL2, GDI2, CADPS, GRIK5, AURKC, MARCHF7, FOSL2, OTX2, RAB26, HNRNPR, SYT1, ATP4B, ACP3, PTHLH, RAB2A, PCNA, GSDMB, CRY2, MUC5B,
GFAP, RRH, DBH, AMT, CLOCK, DDO, SV2A, NAT1, SDHD, TAC1, PNLIP, ASPM, KIF3A, SNAP25, RCVRN, DIO2, SLC17A7, ERO1A, GSDMA, ACHE, AKAP8, RGR, VDR, CNGA1, AQP12A,
GLYATL1, CALB2, RAB28, CDC73, FGF22, GRK1, GUCA1B, MEN1, SNAP23, SCTR, CRY1, STXBP1, NMNAT2, IQGAP2, SYNCRIP, HRH2, TGFA, ADCYAP1R1, MAOA, KIF5C, CHRNA4, SYNPR, GAGE12F, ABCC11, MAL2,
PRPH2, SUCLG2, RAB3C, MUC2, REG4, NAT2, PPEF1, MNX1, PRKAR2B, NLRP5, MUC3A, VAMP2, GSTT2, FABP1, PCBP1, GSTT2B, SIK1, SLC32A1, NAPEPLD, GRP, LEPR, SLC17A6, CDX2, ADRB1, RELA,
PCBP2, SRR, ID1, HNRNPL, PER2, LEP, GCG, RS1, SLC30A5, F2RL1, CALB1, PPY, EDA, HOXC4, H3-7, H3-3A, H3-3B, MARCKSL1, RAB25, PLA2G1B, ALPG, CHGB, UGCG, ALPL, ALPP,
SLC1A3, MUC13, AQP4, ADCY2, PANX1, ADRA1B, CLNK, CLDN18, GRIA1, MAL, RAB10, PGA3, PGA4, NPPA, PSMC6, MAP2K3, MCM5, UNC13A, PDYN, ID3, CNGB1, ADM, KCNK4, NPPC, CYLD,
RAB3B, INA, MTNR1A, LIPA, OLFM4, MTNR1B, G6PC1, PPAT, CDIPT, ARRB1, GAGE12I, ATAD3A, POMC, CTBP1, SLC30A4, AP1AR, FGF20, DNTT, SH3GL2, FOS, SCG2, OPN3, FUT2, RPIA, DES,
PGLS, SLC17A5, CDH17, GJB1
